Organism: Homo sapiens
Source: Enrichr library UK Biobank GWAS v1
Set type: genes mapped to variants associated with a trait
Resource: https://www.ukbiobank.ac.uk/tag/gwas/

Genes (13):
- OR52N2 (olfactory receptor family 52 subfamily N member 2)
- METTL15 (methyltransferase 15, mitochondrial 12S rRNA N4-cytidine)
- MAGEA8 (MAGE family member A8)
- XRN2 (5'-3' exoribonuclease 2)
- CRPPA (CDP-L-ribitol pyrophosphorylase A)
- GNGT1 (G protein subunit gamma transducin 1)
- C8orf74 (chromosome 8 open reading frame 74)
- ATOH8 (atonal bHLH transcription factor 8)
- RNF24 (ring finger protein 24)
- CFAP61 (cilia and flagella associated protein 61)
- ZNF430 (zinc finger protein 430)
- CEMIP2 (cell migration inducing hyaluronidase 2)
- CDH20 (cadherin 20)

Gene list: Final attempt correct 4294 1
